GO term: negative regulation of signaling
Species: Danio rerio
Database: Gene Ontology annotations
Description: Any process that stops, prevents, or reduces the frequency, rate or extent of a signaling process.
Identifier: GO:0023057
Parent terms: is a regulation of signaling; is a negative regulation of biological process
Regulates: negatively regulates signaling
Child terms with annotated genes: negative regulation of signal transduction (338); negative regulation of hormone secretion (1); negative regulation of synaptic transmission (4)
Aspect: biological process
Further genes annotated only to more specific terms: 342
Evidence codes: IEA electronic annotation

Genes annotated directly (2):
- ptena (phosphatase and tensin homolog A): involved in, IEA
- ptenb (phosphatase and tensin homolog B): involved in, IEA
